Gene set: Chromosome Maintenance
Species: Homo sapiens
Database: Harmonizome dataset Reactome Pathways 2014
Link: http://www.reactome.org/PathwayBrowser/#/R-HSA-73886
Set type: pathway

Genes (87):
H2BC13, RUVBL1, CENPP, CENPW, LIG1, H2AC6, POLD4, CENPK, H2AZ1, KNL1, CENPO, CENPL, H2AC4, POLD2, CENPQ, H2AC20, H2BC5, RFC5, H2AX, HJURP, H2BC4, POLE2, DKC1, RBBP4, PRIM2,
FEN1, OIP5, CENPA, H2BC12, CENPS, H2BC17, DNA2, TERF1, H2BC26, TERF2, WRAP53, POLA1, H2BC12L, MIS18BP1, H2AC18, H2BC1, TERT, POLD3, RUVBL2, CENPI, RFC3, RFC4, PRIM1, ITGB3BP, CENPC,
TERF2IP, NHP2, RPA3, APEX1, CENPM, RBBP7, RFC2, RPA2, RPA1, H2BC14, H2BC9, RFC1, H3-4, H2AC14, TINF2, NPM1, H2AC7, H2BC11, CENPH, H2BC15, POT1, CENPN, MIS18A, POLD1, H2AB1,
POLA2, PCNA, RSF1, CENPT, H2BC21, STRA13, CENPU, POLE, SMARCA5, H4C1, ACD, H2BC3
